Disease: actinic keratosis
Species: Xenopus laevis
Database: Alliance of Genome Resources disease annotations
Description: White or pink lesions on the arms, hands, face, or scalp that arise from sun-induced DNA DAMAGE to KERATINOCYTES in exposed areas. They are considered precursor lesions to superficial SQUAMOUS CELL CARCINOMA.
Identifier: DOID:8866
Synonyms: actinic (solar) keratosis; actinic keratoses; senile hyperkeratosis; SK - solar keratosis; solar keratosis
Parent terms: is a pre-malignant neoplasm; is a keratosis
Evidence codes: IEA electronic annotation

Associated genes (6):
- cyp26a1.L (cytochrome P450 family 26 subfamily A member 1 L homeolog): marker via orthology, IEA based on CYP26A1 (Hsa)
- cyp26a1.S (cytochrome P450 family 26 subfamily A member 1 S homeolog): marker via orthology, IEA based on CYP26A1 (Hsa)
- knstrn.L (kinetochore localized astrin (SPAG5) binding protein L homeolog): implicated via orthology, IEA based on KNSTRN (Hsa)
- oca2.L (oculocutaneous albinism II L homeolog): implicated via orthology, IEA based on OCA2 (Hsa)
- tgfb1.L (transforming growth factor beta 1 L homeolog): marker via orthology, IEA based on TGFB1 (Hsa)
- tgfb1.S (transforming growth factor beta 1 S homeolog): marker via orthology, IEA based on TGFB1 (Hsa)
